Organism: Mus musculus
Source: TFLink, small- and large-scale evidence (part 4 of 4)

Targets, continued:
Shisa4, Shisa7, Shisal1, Shisal2a, Shisal2b, Shkbp1, Shld1, Shld2, Shmt1, Shmt2, Shoc2, Shpk, Shprh, Shq1, Shroom2, Shroom3, Shroom4, Siah1a, Siah1b, Siah3, Sidt2, Sigirr, Siglech, Sigmar1, Sik1,
Sik2, Sik3, Sike1, Sil1, Sim1, Simc1, Sin3a, Sin3b, Sinhcaf, Sipa1, Sipa1l1, Sipa1l3, Sir2l1, Siral2, Sirpa, Sirt1, Sirt2, Sirt3, Sirt4, Sirt6, Sirt7, Siva1, Six1, Six2, Six4,
Six5, Ska1, Ska2, Ska3, Skap1, Skap2, Ski, Skic2, Skic3, Skic8, Skida1, Skil, Skor1, Skor2, Skp1, Skp2, Slain1, Slain2, Slamf6, Slbp, Slc10a3, Slc10a7, Slc11a2, Slc12a2, Slc12a4,
Slc12a6, Slc12a7, Slc12a8, Slc12a9, Slc13a3, Slc13a5, Slc14a2, Slc15a4, Slc15a5, Slc16a1, Slc16a10, Slc16a11, Slc16a12, Slc16a13, Slc16a14, Slc16a3, Slc16a4, Slc16a6, Slc17a5, Slc18a2, Slc18a3, Slc18b1, Slc19a1, Slc19a2, Slc19a3,
Slc1a1, Slc1a3, Slc1a4, Slc1a5, Slc20a1, Slc20a2, Slc22a12, Slc22a15, Slc22a17, Slc22a21, Slc22a5, Slc22a6, Slc23a2, Slc24a3, Slc24a4, Slc25a1, Slc25a11, Slc25a12, Slc25a14, Slc25a15, Slc25a16, Slc25a17, Slc25a19, Slc25a20, Slc25a22,
Slc25a23, Slc25a25, Slc25a26, Slc25a27, Slc25a28, Slc25a29, Slc25a3, Slc25a30, Slc25a32, Slc25a33, Slc25a35, Slc25a36, Slc25a39, Slc25a4, Slc25a40, Slc25a41, Slc25a42, Slc25a44, Slc25a45, Slc25a46, Slc25a5, Slc25a51, Slc25a53, Slc26a10, Slc26a11,
Slc26a2, Slc26a5, Slc26a6, Slc27a2, Slc27a3, Slc27a4, Slc27a6, Slc29a1, Slc29a2, Slc29a3, Slc29a4, Slc2a1, Slc2a12, Slc2a13, Slc2a3, Slc2a4, Slc2a6, Slc2a8, Slc30a1, Slc30a10, Slc30a4, Slc30a5, Slc30a6, Slc30a7, Slc30a9,
Slc31a1, Slc31a2, Slc33a1, Slc33a2, Slc35a1, Slc35a2, Slc35a3, Slc35a4, Slc35a5, Slc35b1, Slc35b2, Slc35b4, Slc35c1, Slc35d1, Slc35d3, Slc35e1, Slc35e2, Slc35e3, Slc35f1, Slc35f4, Slc35f5, Slc35f6, Slc36a1, Slc36a4, Slc37a2,
Slc37a3, Slc37a4, Slc38a1, Slc38a10, Slc38a11, Slc38a12, Slc38a2, Slc38a3, Slc38a6, Slc38a7, Slc38a8, Slc38a9, Slc39a1, Slc39a10, Slc39a11, Slc39a13, Slc39a3, Slc39a6, Slc39a7, Slc39a8, Slc39a9, Slc3a2, Slc40a1, Slc41a1, Slc41a3,
Slc43a2, Slc45a3, Slc45a4, Slc46a1, Slc46a3, Slc49a3, Slc49a4, Slc4a1, Slc4a11, Slc4a1ap, Slc4a2, Slc4a3, Slc4a7, Slc4a8, Slc50a1, Slc52a2, Slc52a3, Slc5a3, Slc5a5, Slc5a6, Slc60a2a, Slc60a2b, Slc61a1, Slc66a1, Slc66a2,
Slc67a2, Slc68a1, Slc68a2, Slc6a1, Slc6a13, Slc6a15, Slc6a17, Slc6a19, Slc6a21, Slc6a4, Slc6a6, Slc6a7, Slc6a8, Slc6a9, Slc71a2, Slc72a1, Slc75a1, Slc7a1, Slc7a11, Slc7a2, Slc7a4, Slc7a5, Slc7a6os, Slc7a8, Slc8a2,
Slc8b1, Slc9a1, Slc9a5, Slc9a8, Slc9a9, Slc9b1, Slc9d1, Slco1a5, Slco3a1, Slco4a1, Slco5a1, Slf1, Slf2, Slfn9, Slirp, Slit1, Slit2, Slit3, Slitrk2, Slitrk3, Slitrk5, Slk, Slmap, Slpi, Sltm,
Slu7, Slx1b, Slx4, Slx4ip, Slx9, Smad1, Smad2, Smad3, Smad4, Smad5, Smad6, Smad7, Smap1, Smap2, Smarca4, Smarca5, Smarcad1, Smarcal1, Smarcb1, Smarcc1, Smarcc2, Smarcd1, Smarcd2, Smarcd3, Smarce1,
Smc1a, Smc1b, Smc3, Smc4, Smc5, Smc6, Smchd1, Smcr8, Smdt1, Smg1, Smg5, Smg6, Smg7, Smg8, Smg9, Smim1, Smim10l1, Smim11, Smim12, Smim13, Smim14, Smim17, Smim18, Smim19, Smim22,
Smim26, Smim29, Smim30, Smim33, Smim5, Smim7, Smim8, Smn1, Smndc1, Smo, Smox, Smpd1, Smpd2, Smpd3, Smpd4, Smpdl3b, Smtn, Smtnl2, Smu1, Smurf1, Smurf2, Smyd3, Smyd4, Smyd5, Snai1,
Snai2, Snap23, Snap25, Snap29, Snap47, Snapc1, Snapc2, Snapc3, Snapc4, Snapc5, Snapin, Snca, Sncaip, Snd1, Sned1, Snf8, Snhg11, Snhg16, Snip1, Snn, Snph, Snrnp200, Snrnp25, Snrnp27, Snrnp35,
Snrnp40, Snrnp48, Snrnp70, Snrpa, Snrpa1, Snrpb, Snrpb2, Snrpc, Snrpd2, Snrpd3, Snrpe, Snrpf, Snrpg, Snrpn, Snta1, Sntb1, Sntb2, Sntg1, Snu13, Snupn, Snurf, Snw1, Snx1, Snx11, Snx12,
Snx13, Snx14, Snx15, Snx16, Snx17, Snx19, Snx21, Snx22, Snx27, Snx29, Snx3, Snx30, Snx32, Snx4, Snx5, Snx6, Snx8, Soat1, Sobp, Socs1, Socs2, Socs3, Socs4, Socs5, Socs6,
Socs7, Sod1, Sod2, Son, Sorbs2, Sorbs3, Sorcs2, Sord, Sorl1, Sort1, Sos1, Sos2, Sowahc, Sox1, Sox11, Sox12, Sox13, Sox14, Sox18, Sox30, Sox4, Sox5, Sox8, Sox9, Sp1,
Sp2, Sp3, Sp4, Sp5, Spaca9, Spag1, Spag16, Spag4, Spag5, Spag6, Spag8, Spag9, Sparc, Sparcl1, Spart, Spast, Spata1, Spata13, Spata17, Spata2, Spata20, Spata24, Spata2l, Spata3, Spata31e2,
Spata45, Spata6, Spata6l, Spata7, Spats1, Spats2, Spc24, Spc25, Spcs1, Spcs2, Spcs3, Spdl1, Spdya, Spdye4a, Spdye4b, Specc1, Specc1l, Spef1, Spef1l, Spef2, Speg, Spg11, Spg21, Spg7, Sphk1,
Sphk2, Spic, Spice1, Spidr, Spin1, Spin2c, Spin4, Spindoc, Spink10, Spink2, Spire1, Spire2, Spmap2l, Spmip11, Spmip6, Spmip7, Spns1, Spns2, Spo11, Spocd1, Spock1, Spon1, Spop, Spopl, Spout1,
Sppl2a, Sppl2b, Sppl3, Spr, Spred1, Spred2, Spred3, Spring1, Sprtn, Spry1, Spry2, Spry4, Spryd4, Spryd7, Spsb1, Spsb3, Spsb4, Spta1, Sptan1, Sptbn1, Sptbn4, Sptlc1, Sptlc2, Sptssa, Spty2d1,
Sqle, Sqor, Sqstm1, Sra1, Srbd1, Src, Srcap, Srcin1, Srd5a1, Srd5a2, Srd5a3, Srebf1, Srebf2, Srek1, Srek1ip1, Srf, Srfbp1, Srgap1, Srgap2, Srgap3, Srgn, Sri, Srl, Srm, Srp14,
Srp19, Srp68, Srp72, Srp9, Srpk1, Srpk2, Srpra, Srprb, Srr, Srrd, Srrm1, Srrm2, Srrm3, Srrm4, Srrt, Srsf1, Srsf10, Srsf11, Srsf12, Srsf2, Srsf3, Srsf4, Srsf5, Srsf6, Srsf7,
Srsf9, Srxn1, Ss18, Ss18l2, Ssb, Ssbp1, Ssbp2, Ssbp3, Ssbp4, Ssc4d, Ssh1, Ssmem1, Ssna1, Sspn, Sspo, Ssr1, Ssr2, Ssr3, Ssr4, Ssrp1, Sstr2, Ssu72, Ssx2ip, St13, St14,
St18, St3gal2, St3gal3, St3gal4, St3gal5, St6gal1, St6gal2, St6galnac2, St6galnac3, St6galnac5, St6galnac6, St7, St7l, St8sia1, St8sia2, St8sia3, St8sia4, Stab1, Stac2, Stag1, Stag2, Stag3, Stam, Stam2, Stambp,
Stard13, Stard3nl, Stard4, Stard5, Stard6, Stard7, Stard8, Stard9, Stat3, Stat5b, Stat6, Stau1, Stc1, Stc2, Steap1, Steap4, Stil, Stim1, Stim2, Stimate, Stip1, Stk10, Stk11, Stk11ip, Stk16,
Stk17b, Stk24, Stk25, Stk3, Stk32c, Stk33, Stk35, Stk36, Stk38, Stk38l, Stk39, Stk4, Stk40, Stkld1, Stmn1, Stmn2, Stmn4, Stn1, Stom, Stoml1, Stoml2, Ston1, Ston2, Stox1, Stox2,
Stpg1, Stpg2, Stra6, Stra6l, Strada, Stradb, Strap, Strbp, Strip1, Strip2, Strn3, Strn4, Stt3a, Stt3b, Stub1, Stum, Stx12, Stx16, Stx17, Stx18, Stx1a, Stx2, Stx4a, Stx5a, Stx6,
Stx7, Stx8, Stxbp1, Stxbp3, Stxbp4, Stxbp5, Stxbp5l, Styk1, Styx, Styxl1, Sub1, Sucla2, Suclg1, Suclg2, Suco, Suds3, Sufu, Sugct, Sugp2, Sugt1, Sulf1, Sulf2, Sult5a1, Sumf1, Sumf2,
Sumo1, Sumo2, Sumo3, Sun2, Suox, Supt16, Supt20, Supt3, Supt4a, Supt5, Supt6, Supt7l, Supv3l1, Surf1, Surf2, Surf4, Surf6, Susd2, Susd3, Susd4, Susd6, Suv39h1, Suv39h2, Suz12, Sv2a,
Svbp, Svep1, Svil, Svip, Swap70, Swi5, Swsap1, Swt1, Syce2, Syde2, Syf2, Syk, Sympk, Syn1, Syn2, Syn3, Sync, Syncrip, Syne2, Syne4, Syngap1, Syngr1, Syngr2, Syngr4, Synj1,
Synj2, Synj2bp, Synm, Synpo, Synpr, Syp, Sypl1, Sypl2, Sys1, Syt1, Syt11, Syt12, Syt14, Syt16, Syt2, Syt5, Syt6, Syt7, Syvn1, Szrd1, Szt2, Tab1, Tab3, Tacc1, Tacc2,
Tacc3, Taco1, Tada1, Tada2b, Taf1, Taf10, Taf11, Taf12, Taf13, Taf15, Taf1a, Taf1c, Taf1d, Taf3, Taf4b, Taf5, Taf5l, Taf6, Taf6l, Taf7, Taf8, Taf9, Taf9b, Tafa2, Tafa3,
Tafa4, Tagap1, Tagln, Tagln2, Tagln3, Tal1, Tal2, Taldo1, Tamalin, Tamm41, Tanc1, Tanc2, Tango2, Tango6, Tank, Taok1, Taok2, Taok3, Tapbp, Tapt1, Tarbp1, Tarbp2, Tardbp, Tars1, Tars2,
Tars3, Tas1r1, Tasor, Tasor2, Tasp1, Tatdn1, Tatdn2, Tatdn3, Tax1bp1, Tax1bp3, Taz, Tbc1d1, Tbc1d10a, Tbc1d10b, Tbc1d10c, Tbc1d12, Tbc1d13, Tbc1d14, Tbc1d15, Tbc1d16, Tbc1d17, Tbc1d19, Tbc1d2, Tbc1d20, Tbc1d22a,
Tbc1d22b, Tbc1d24, Tbc1d25, Tbc1d31, Tbc1d32, Tbc1d4, Tbc1d5, Tbc1d7, Tbc1d8, Tbc1d8b, Tbc1d9, Tbc1d9b, Tbcc, Tbccd1, Tbcd, Tbce, Tbcel, Tbck, Tbk1, Tbkbp1, Tbl1x, Tbl1xr1, Tbl2, Tbl3, Tbp,
Tbpl1, Tbr1, Tbrg1, Tbrg4, Tbx1, Tbx18, Tbx2, Tbx3, Tbx6, Tbxas1, Tcaf1, Tcaf2, Tcaim, Tcam1, Tcea1, Tcea3, Tceal1, Tceal3, Tceal5, Tceal8, Tceanc, Tceanc2, Tcerg1, Tcerg1l, Tcf12,
Tcf15, Tcf19, Tcf3, Tcf4, Tcf7, Tcf7l2, Tcfl5, Tchp, Tcim, Tcirg1, Tcl1, Tcl1b2, Tcn2, Tcof1, Tcp1, Tcp11, Tcp11l1, Tcp11l2, Tcta, Tcte2, Tctn1, Tctn3, Tdg, Tdp1, Tdp2,
Tdrd3, Tdrd5, Tdrd7, Tdrd9, Tdrkh, Tdrp, Tead2, Tead3, Tec, Tecpr1, Tecpr2, Tecr, Tedc1, Tedc2, Teddm2, Tef, Tefm, Tek, Tekt1, Tekt2, Tekt3, Telo2, Ten1, Tenm2, Tenm3,
Tenm4, Tent2, Tent4a, Tent4b, Tent5b, Tep1, Tepsin, Terf1, Terf2, Terf2ip, Tert, Tes, Tesk1, Tesk2, Tesmin, Tet1, Tet2, Tet3, Tex10, Tex13b, Tex14, Tex19.1, Tex2, Tex22, Tex261,
Tex264, Tex30, Tex9, Tfam, Tfap2c, Tfap2e, Tfap4, Tfb1m, Tfb2m, Tfcp2, Tfcp2l1, Tfdp1, Tfdp2, Tfe3, Tfeb, Tfg, Tfip11, Tfpi, Tfpt, Tfrc, Tgds, Tgfb1, Tgfb1i1, Tgfb2, Tgfb3,
Tgfbi, Tgfbr1, Tgfbr2, Tgfbr3, Tgfbr3l, Tgfbrap1, Tgif1, Tgif2, Tgs1, Tha1, Thada, Thap1, Thap11, Thap12, Thap2, Thap3, Thap4, Thap7, Thbs1, Thbs3, Them4, Them6, Them7, Thg1l, Thnsl1,
Thnsl2, Thoc1, Thoc2, Thoc2l, Thoc3, Thoc6, Thop1, Thpo, Thra, Thrap3, Thrb, Thtpa, Thumpd1, Thumpd2, Thumpd3, Thyn1, Tia1, Tial1, Tiam1, Tiam2, Ticam1, Ticrr, Tigar, Tigd3, Tigd5,
Timcc, Timeless, Timm10, Timm10b, Timm13, Timm17a, Timm21, Timm22, Timm23, Timm29, Timm44, Timm50, Timm8a1, Timm8b, Timm9, Timmdc1, Timp2, Timp3, Tinagl1, Tinf2, Tiparp, Tipin, Tiprl, Tirap, Tjap1,
Tjp1, Tjp2, Tk1, Tk2, Tkt, Tlcd1, Tlcd2, Tlcd3a, Tlcd3b, Tlcd4, Tlcd5, Tldc2, Tle1, Tle2, Tle3, Tle4, Tle6, Tlk1, Tlk2, Tll2, Tln1, Tlnrd1, Tlr3, Tlr5, Tlr8,
Tlx1, Tlx3, Tm2d1, Tm2d2, Tm2d3, Tm4sf5, Tm6sf1, Tm9sf2, Tm9sf4, Tma16, Tma7, Tmbim1, Tmbim4, Tmbim6, Tmbim7, Tmc2, Tmc6, Tmc7, Tmc8, Tmcc1, Tmcc2, Tmcc3, Tmco1, Tmco6, Tmed1,
Tmed10, Tmed2, Tmed3, Tmed4, Tmed5, Tmed7, Tmed8, Tmed9, Tmeff1, Tmeff2, Tmem101, Tmem106a, Tmem106b, Tmem106c, Tmem107, Tmem108, Tmem109, Tmem11, Tmem115, Tmem116, Tmem119, Tmem120a, Tmem120b, Tmem121, Tmem121b,
Tmem123, Tmem125, Tmem126a, Tmem126b, Tmem127, Tmem128, Tmem129, Tmem130, Tmem131, Tmem131l, Tmem132b, Tmem132c, Tmem135, Tmem138, Tmem141, Tmem143, Tmem144, Tmem147, Tmem14a, Tmem14c, Tmem150a, Tmem150c, Tmem151a, Tmem151b, Tmem154,
Tmem158, Tmem160, Tmem161a, Tmem161b, Tmem163, Tmem164, Tmem167, Tmem167b, Tmem168, Tmem169, Tmem170, Tmem170b, Tmem175, Tmem176a, Tmem176b, Tmem177, Tmem178b, Tmem179b, Tmem18, Tmem183a, Tmem184b, Tmem184c, Tmem185a, Tmem186, Tmem191,
Tmem198, Tmem198b, Tmem200b, Tmem201, Tmem203, Tmem208, Tmem209, Tmem214, Tmem216, Tmem217, Tmem218, Tmem219, Tmem220, Tmem222, Tmem223, Tmem229a, Tmem230, Tmem231, Tmem234, Tmem237, Tmem238, Tmem240, Tmem242, Tmem243, Tmem245,
Tmem248, Tmem25, Tmem256, Tmem258, Tmem259, Tmem260, Tmem263, Tmem267, Tmem268, Tmem33, Tmem35b, Tmem38a, Tmem39a, Tmem39b, Tmem40, Tmem41b, Tmem42, Tmem43, Tmem44, Tmem45a, Tmem47, Tmem50a, Tmem50b, Tmem53, Tmem59,
Tmem60, Tmem62, Tmem63a, Tmem63b, Tmem64, Tmem65, Tmem67, Tmem68, Tmem69, Tmem70, Tmem74, Tmem74b, Tmem79, Tmem80, Tmem81, Tmem82, Tmem86a, Tmem87a, Tmem87b, Tmem88, Tmem8b, Tmem9, Tmem94, Tmem97, Tmem9b,
Tmf1, Tmod2, Tmod3, Tmpo, Tmppe, Tmprss5, Tmsb10, Tmsb15b1, Tmsb15l, Tmsb4x, Tmtc1, Tmtc3, Tmtc4, Tmub1, Tmub2, Tmx1, Tmx2, Tmx3, Tmx4, Tnfaip1, Tnfaip2, Tnfaip3, Tnfaip6, Tnfaip8, Tnfaip8l1,
Tnfaip8l2, Tnfrsf10b, Tnfrsf11b, Tnfrsf12a, Tnfrsf19, Tnfrsf21, Tnfrsf22, Tnfrsf23, Tnfrsf9, Tnfsf13, Tnfsf9, Tnik, Tnip2, Tnk1, Tnk2, Tnks, Tnks2, Tnni1, Tnnt1, Tnpo1, Tnpo2, Tnpo3, Tnrc18, Tnrc6a, Tnrc6b,
Tnrc6c, Tns1, Tns2, Tob1, Tob2, Toe1, Togaram1, Tollip, Tom1, Tom1l1, Tom1l2, Tomm20, Tomm22, Tomm34, Tomm40, Tomm40l, Tomm5, Tomm6, Tomm7, Top1, Top1mt, Top2a, Top2b, Top3a, Top3b,
Top6bl, Topbp1, Tor1a, Tor1aip1, Tor1aip2, Tor1b, Tor2a, Tox, Tox2, Tox3, Tox4, Tpbg, Tpcn1, Tpcn2, Tpd52, Tpd52l1, Tpd52l2, Tpgs1, Tpgs2, Tph2, Tpk1, Tpm1, Tpm3, Tpmt, Tpp1,
Tpp2, Tppp3, Tpr, Tpra1, Tprg1l, Tprkb, Tprn, Tpst1, Tpst2, Tpt1, Tpx2, Tra2a, Tra2b, Trabd2b, Traf1, Traf2, Traf3, Traf3ip2, Traf4, Traf7, Trafd1, Traip, Traj11, Traj12, Traj30,
Traj31, Traj33, Trak2, Tram1, Tram1l1, Tram2, Trap1, Trappc1, Trappc10, Trappc11, Trappc12, Trappc13, Trappc14, Trappc2, Trappc2l, Trappc3, Trappc4, Trappc6a, Trappc6b, Trappc8, Trappc9, Trdmt1, Trdv1, Treml2, Trf,
Triap1, Trib1, Trib2, Trib3, Trim10, Trim11, Trim13, Trim14, Trim17, Trim2, Trim21, Trim23, Trim24, Trim27, Trim28, Trim3, Trim32, Trim35, Trim36, Trim37, Trim39, Trim41, Trim44, Trim45, Trim46,
Trim47, Trim56, Trim59, Trim62, Trim65, Trim67, Trim69, Trim7, Trim71, Trim8, Trim9, Trio, Triobp, Trip10, Trip11, Trip12, Trip13, Trip4, Trip6, Triqk, Trir, Trit1, Trmo, Trmt1, Trmt10a,
Trmt10b, Trmt10c, Trmt11, Trmt112, Trmt13, Trmt1l, Trmt2a, Trmt2b, Trmt44, Trmt5, Trmt6, Trmt61a, Trmt9b, Trmu, Trnau1ap, Trnp1, Trnt1, Tro, Troap, Trp53, Trp53bp1, Trp53bp2, Trp53i11, Trp53i13, Trp53inp1,
Trp53inp2, Trp53rka, Trp53rkb, Trp73, Trpc3, Trpc4, Trpc4ap, Trpm2, Trpm3, Trpm4, Trpm5, Trpm6, Trpm7, Trpm8, Trps1, Trpt1, Trpv2, Trpv4, Trrap, Trub1, Trub2, Tsc1, Tsc2, Tsc22d1, Tsc22d2,
Tsc22d3, Tsc22d4, Tsen15, Tsen2, Tsen34, Tsen54, Tsfm, Tsg101, Tsga10, Tshr, Tshz1, Tshz2, Tshz3, Tsku, Tsn, Tsnax, Tsnaxip1, Tspan13, Tspan14, Tspan15, Tspan17, Tspan18, Tspan2, Tspan3, Tspan31,
Tspan33, Tspan4, Tspan5, Tspan6, Tspan9, Tspoap1, Tspyl1, Tspyl2, Tspyl4, Tsr1, Tsr2, Tsr3, Tssc4, Tssk6, Tst, Tstd2, Tstd3, Ttbk1, Ttbk2, Ttc1, Ttc13, Ttc14, Ttc16, Ttc19, Ttc21a,
Ttc21b, Ttc23, Ttc24, Ttc27, Ttc28, Ttc29, Ttc3, Ttc32, Ttc33, Ttc38, Ttc39a, Ttc39b, Ttc39c, Ttc39d, Ttc4, Ttc41, Ttc5, Ttc7, Ttc7b, Ttc8, Ttc9, Ttc9b, Ttc9c, Ttf1, Ttf2,
Tti1, Tti2, Ttk, Ttl, Ttll1, Ttll11, Ttll12, Ttll13, Ttll4, Ttll5, Ttll7, Ttll9, Ttpal, Ttyh2, Ttyh3, Tuba1a, Tuba1b, Tuba4a, Tubb2a, Tubb2b, Tubb3, Tubb4b, Tubb5, Tubb6, Tubd1,
Tube1, Tubg1, Tubgcp2, Tubgcp3, Tubgcp4, Tubgcp5, Tubgcp6, Tufm, Tuft1, Tulp1, Tulp3, Tulp4, Tunar, Tusc2, Tusc3, Tut1, Tut4, Tut7, Tvp23a, Tvp23b, Twf1, Twist1, Twnk, Twsg1, Txlna,
Txlnb, Txlng, Txn1, Txn2, Txndc11, Txndc12, Txndc15, Txndc16, Txndc17, Txndc9, Txnip, Txnl1, Txnl4a, Txnl4b, Txnrd1, Txnrd3, Tymp, Tyms, Tyro3, Tysnd1, Tyw1, Tyw2, Tyw3, Tyw5, Tzmp1,
U2af1, U2af1l4, U2af2, U2surp, Uaca, Uap1, Uap1l1, Uba1, Uba2, Uba3, Uba5, Uba52, Uba6, Uba7, Ubac1, Ubac2, Ubald1, Ubald2, Ubap1, Ubap2, Ubap2l, Ubash3b, Ubb, Ubc, Ube2a,
Ube2b, Ube2c, Ube2d2a, Ube2d3, Ube2e1, Ube2e2, Ube2e3, Ube2f, Ube2g1, Ube2g2, Ube2h, Ube2i, Ube2j1, Ube2j2, Ube2k, Ube2l3, Ube2l6, Ube2m, Ube2n, Ube2o, Ube2q1, Ube2ql1, Ube2r2, Ube2s, Ube2t,
Ube2v1, Ube2v2, Ube2w, Ube2z, Ube3a, Ube3b, Ube3c, Ube3d, Ube4a, Ube4b, Ubfd1, Ubl3, Ubl4a, Ubl5, Ubl7, Ublcp1, Ubn1, Ubn2, Ubox5, Ubp1, Ubqln1, Ubqln2, Ubqln4, Ubr1, Ubr2,
Ubr3, Ubr4, Ubr5, Ubr7, Ubtd1, Ubtd2, Ubxn1, Ubxn10, Ubxn11, Ubxn2b, Ubxn4, Ubxn6, Ubxn7, Ubxn8, Uchl1, Uchl3, Uchl5, Uck1, Uck2, Uckl1, Ucp2, Uevld, Ufc1, Ufd1, Ufl1,
Ufm1, Ufsp1, Ufsp2, Ugcg, Ugdh, Uggt1, Uggt2, Ugp2, Ugt8a, Uhmk1, Uhrf1, Uhrf2, Uimc1, Ulk1, Ulk2, Ulk4, Umad1, Umps, Unc119, Unc119b, Unc13a, Unc13b, Unc13c, Unc13d, Unc45a,
Unc50, Unc5b, Unc5c, Unc5cl, Unc79, Unc93b1, Ung, Unk, Upf1, Upf2, Upf3a, Upf3b, Upk2, Upk3bl, Upp2, Uprt, Uqcc1, Uqcc2, Uqcc3, Uqcc4, Uqcc5, Uqcc6, Uqcr10, Uqcr11, Uqcrb,
Uqcrc1, Uqcrc2, Uqcrfs1, Uqcrh, Uqcrq, Urb1, Urb2, Urgcp, Urm1, Urod, Uros, Usb1, Usf1, Usf2, Usf3, Ush1c, Ushbp1, Uso1, Usp1, Usp11, Usp12, Usp13, Usp14, Usp15, Usp16,
Usp18, Usp19, Usp2, Usp20, Usp21, Usp22, Usp25, Usp27x, Usp28, Usp29, Usp3, Usp30, Usp31, Usp32, Usp33, Usp34, Usp35, Usp36, Usp38, Usp39, Usp4, Usp40, Usp42, Usp45, Usp47,
Usp48, Usp49, Usp5, Usp51, Usp53, Usp6nl, Usp8, Usp9x, Uspl1, Ust, Utp11, Utp14a, Utp14b, Utp15, Utp18, Utp20, Utp23, Utp25, Utp3, Utp4, Utp6, Uts2b, Uvrag, Uvssa, Uxs1,
Uxt, Vac14, Vamp1, Vamp3, Vamp4, Vamp5, Vamp8, Vangl1, Vangl2, Vapa, Vapb, Vars1, Vars2, Vash1, Vash2, Vasn, Vasp, Vat1, Vav2, Vax2, Vbp1, Vcam1, Vcan, Vcf1, Vcf2,
Vcl, Vcp, Vcpip1, Vcpkmt, Vdac1, Vdac2, Vdac3, Vegfb, Vegfc, Vezt, Vgf, Vgll3, Vgll4, Vhl, Vim, Vipas39, Vipr1, Virma, Vit, Vkorc1, Vkorc1l1, Vldlr, Vma12, Vma21, Vma22,
Vmac, Vmn1r218, Vmn1r33, Vmp1, Vopp1, Vpreb1a, Vps11, Vps13b, Vps13c, Vps16, Vps18, Vps25, Vps26a, Vps26b, Vps26c, Vps28, Vps29, Vps33a, Vps33b, Vps35, Vps35l, Vps36, Vps37a, Vps37b, Vps37c,
Vps37d, Vps41, Vps45, Vps4a, Vps4b, Vps50, Vps51, Vps54, Vps72, Vps8, Vps9d1, Vrk1, Vrk2, Vrk3, Vrtn, Vsnl1, Vstm2b, Vstm2l, Vstm5, Vta1, Vti1b, Vtn, Vwa1, Vwa3a, Vwa3b,
Vwa5b1, Vwa7, Vwc2, Vwf, Wac, Wapl, Wars1, Wars2, Wasf2, Wasf3, Washc1, Washc2, Washc3, Washc4, Washc5, Wasl, Wbp1, Wbp11, Wbp1l, Wbp2, Wbp4, Wdcp, Wdfy1, Wdfy2, Wdfy3,
Wdhd1, Wdpcp, Wdr1, Wdr12, Wdr13, Wdr17, Wdr18, Wdr19, Wdr24, Wdr25, Wdr26, Wdr3, Wdr31, Wdr33, Wdr35, Wdr36, Wdr37, Wdr38, Wdr4, Wdr43, Wdr44, Wdr45, Wdr45b, Wdr46, Wdr47,
Wdr48, Wdr5, Wdr53, Wdr54, Wdr55, Wdr59, Wdr5b, Wdr6, Wdr62, Wdr7, Wdr70, Wdr73, Wdr74, Wdr75, Wdr76, Wdr77, Wdr81, Wdr82, Wdr83, Wdr83os, Wdr86, Wdr89, Wdr90, Wdr91, Wdr93,
Wdsub1, Wdtc1, Wee1, Wfdc10, Wfdc3, Wfikkn1, Wfikkn2, Wfs1, Whamm, Whr1, Whrn, Wif1, Wipf2, Wipi1, Wipi2, Wiz, Wls, Wnk1, Wnk4, Wnt10a, Wnt10b, Wnt11, Wnt3a, Wnt5a, Wnt6,
Wnt7a, Wnt7b, Wrap53, Wrap73, Wrn, Wrnip1, Wsb1, Wscd1, Wtap, Wtip, Wwc1, Wwc2, Wwox, Wwp1, Wwp2, Wwtr1, Xab2, Xbp1, Xiap, Xkr4, Xkr6, Xkr8, Xndc1, Xntrpc, Xpa,
Xpc, Xpnpep1, Xpnpep2, Xpnpep3, Xpo1, Xpo4, Xpo6, Xpo7, Xpot, Xpr1, Xrcc1, Xrcc2, Xrcc3, Xrcc4, Xrcc5, Xrcc6, Xrn1, Xrn2, Xrra1, Xxylt1, Xylb, Xylt1, Xylt2, Yae1d1, Yaf2,
Yap1, Yars1, Yars2, Ybx1, Ybx2, Ydjc, Yeats2, Yeats4, Yes1, Yif1a, Yif1b, Yipf1, Yipf2, Yipf3, Yipf4, Yipf5, Yipf6, Yjefn3, Yju2, Yju2b, Ykt6, Ylpm1, Yme1l1, Yod1, Ypel1,
Ypel2, Ypel3, Ypel4, Ypel5, Yrdc, Ythdc1, Ythdf1, Ythdf2, Ythdf3, Ywhab, Ywhae, Ywhag, Ywhah, Ywhaq, Ywhaz, Yy1, Yy2, Zbbx, Zbed3, Zbed4, Zbed6, Zbtb10, Zbtb11, Zbtb12, Zbtb14,
Zbtb16, Zbtb17, Zbtb18, Zbtb20, Zbtb21, Zbtb22, Zbtb24, Zbtb26, Zbtb3, Zbtb34, Zbtb35, Zbtb37, Zbtb38, Zbtb39, Zbtb4, Zbtb40, Zbtb41, Zbtb42, Zbtb43, Zbtb44, Zbtb45, Zbtb46, Zbtb47, Zbtb48, Zbtb5,
Zbtb6, Zbtb7a, Zbtb7b, Zbtb8a, Zbtb8b, Zbtb8os, Zbtb9, Zc2hc1a, Zc2hc1c, Zc3h10, Zc3h11a, Zc3h11d, Zc3h12a, Zc3h12b, Zc3h12c, Zc3h12d, Zc3h13, Zc3h14, Zc3h15, Zc3h18, Zc3h3, Zc3h4, Zc3h6, Zc3h7a, Zc3h8,
Zc3hav1, Zc3hav1l, Zc3hc1, Zc4h2, Zcchc10, Zcchc14, Zcchc17, Zcchc18, Zcchc2, Zcchc24, Zcchc3, Zcchc4, Zcchc7, Zcchc8, Zcchc9, Zcwpw1, Zdbf2, Zdhhc12, Zdhhc13, Zdhhc16, Zdhhc17, Zdhhc18, Zdhhc19, Zdhhc2, Zdhhc20,
Zdhhc24, Zdhhc3, Zdhhc4, Zdhhc5, Zdhhc7, Zdhhc9, Zeb1, Zeb2, Zer1, Zfand2a, Zfand2b, Zfand3, Zfand4, Zfand5, Zfand6, Zfas1, Zfat, Zfc3h1, Zfhx2, Zfhx4, Zfp1, Zfp1006, Zfp101, Zfp105, Zfp106,
Zfp109, Zfp11, Zfp110, Zfp111, Zfp112, Zfp113, Zfp114, Zfp119a, Zfp119b, Zfp12, Zfp120, Zfp128, Zfp13, Zfp141, Zfp142, Zfp143, Zfp146, Zfp148, Zfp157, Zfp160, Zfp169, Zfp174, Zfp180, Zfp182, Zfp184,
Zfp185, Zfp189, Zfp2, Zfp202, Zfp207, Zfp212, Zfp213, Zfp217, Zfp219, Zfp229, Zfp235, Zfp236, Zfp239, Zfp24, Zfp248, Zfp260, Zfp263, Zfp266, Zfp27, Zfp276, Zfp277, Zfp28, Zfp280b, Zfp280c, Zfp281,
Zfp282, Zfp286, Zfp287, Zfp292, Zfp3, Zfp30, Zfp300, Zfp316, Zfp318, Zfp319, Zfp322a, Zfp324, Zfp326, Zfp329, Zfp334, Zfp335, Zfp341, Zfp346, Zfp35, Zfp354a, Zfp354b, Zfp354c, Zfp358, Zfp36, Zfp362,
Zfp365, Zfp367, Zfp369, Zfp36l1, Zfp36l2, Zfp37, Zfp382, Zfp383, Zfp384, Zfp385b, Zfp386, Zfp39, Zfp395, Zfp397, Zfp40, Zfp407, Zfp408, Zfp41, Zfp410, Zfp414, Zfp418, Zfp420, Zfp422, Zfp423, Zfp426,
Zfp428, Zfp429, Zfp438, Zfp444, Zfp446, Zfp449, Zfp451, Zfp454, Zfp457, Zfp458, Zfp459, Zfp46, Zfp462, Zfp467, Zfp472, Zfp473, Zfp493, Zfp507, Zfp51, Zfp511, Zfp512, Zfp512b, Zfp513, Zfp518a, Zfp518b,
Zfp521, Zfp523, Zfp524, Zfp526, Zfp532, Zfp536, Zfp54, Zfp551, Zfp553, Zfp558, Zfp560, Zfp563, Zfp566, Zfp568, Zfp57, Zfp574, Zfp575, Zfp579, Zfp58, Zfp580, Zfp583, Zfp592, Zfp593, Zfp595, Zfp597,
Zfp598, Zfp60, Zfp605, Zfp606, Zfp607b, Zfp608, Zfp609, Zfp61, Zfp612, Zfp617, Zfp619, Zfp62, Zfp622, Zfp623, Zfp628, Zfp629, Zfp637, Zfp638, Zfp639, Zfp64, Zfp644, Zfp646, Zfp65, Zfp652, Zfp653,
Zfp655, Zfp658, Zfp661, Zfp663, Zfp664, Zfp667, Zfp668, Zfp672, Zfp677, Zfp68, Zfp688, Zfp69, Zfp691, Zfp692, Zfp696, Zfp697, Zfp7, Zfp703, Zfp704, Zfp706, Zfp707, Zfp708, Zfp709, Zfp710, Zfp712,
Zfp715, Zfp719, Zfp729a, Zfp729b, Zfp738, Zfp74, Zfp740, Zfp747, Zfp747l1, Zfp748, Zfp758, Zfp759, Zfp760, Zfp763, Zfp764, Zfp764l1, Zfp768, Zfp770, Zfp771, Zfp773, Zfp777, Zfp784, Zfp787, Zfp788, Zfp790,
Zfp791, Zfp799, Zfp800, Zfp809, Zfp81, Zfp810, Zfp811, Zfp819, Zfp82, Zfp820, Zfp821, Zfp825, Zfp827, Zfp830, Zfp839, Zfp846, Zfp85, Zfp850, Zfp865, Zfp866, Zfp867, Zfp87, Zfp871, Zfp872, Zfp874b,
Zfp879, Zfp882, Zfp9, Zfp90, Zfp93, Zfp932, Zfp933, Zfp935, Zfp938, Zfp94, Zfp940, Zfp942, Zfp943, Zfp945, Zfp946, Zfp950, Zfp952, Zfp953, Zfp954, Zfp956, Zfp958, Zfp959, Zfp960, Zfp961, Zfp974,
Zfp994, Zfpl1, Zfpm1, Zfr, Zfr2, Zfx, Zfyve1, Zfyve16, Zfyve19, Zfyve21, Zfyve26, Zfyve27, Zfyve9, Zglp1, Zgpat, Zgrf1, Zhx1, Zhx2, Zhx3, Zic1, Zic3, Zic4, Zic5, Zik1, Zim1,
Zkscan1, Zkscan14, Zkscan16, Zkscan17, Zkscan2, Zkscan3, Zkscan4, Zkscan5, Zkscan6, Zkscan8, Zmat1, Zmat2, Zmat4, Zmat5, Zmiz1, Zmiz2, Zmpste24, Zmym1, Zmym2, Zmym3, Zmym4, Zmym5, Zmym6, Zmynd10, Zmynd11,
Zmynd12, Zmynd15, Zmynd19, Zmynd8, Znfx1, Zng1, Znhit1, Znhit2, Znhit3, Znhit6, Znrd2, Znrf1, Znrf2, Znrf3, Zpr1, Zranb1, Zranb2, Zranb3, Zrsr2, Zscan12, Zscan2, Zscan20, Zscan21, Zscan22, Zscan25,
Zscan26, Zscan29, Zswim1, Zswim2, Zswim3, Zswim4, Zswim5, Zswim6, Zswim7, Zswim8, Zswim9, Zup1, Zw10, Zwilch, Zwint, Zxdc, Zyg11b, Zyx, Zzef1, Zzz3

Transcription factor: Prdm13 (PR domain containing 13)
